Organism: Canis lupus familiaris
Source: Gene Ontology annotations
Aspect: molecular function
Evidence codes: IBA biological aspect of ancestor; IEA electronic annotation

Genes annotated directly (2):
- DARS2 (aspartyl-tRNA synthetase 2, mitochondrial): enables, IEA; IBA
- DARS1 (aspartyl-tRNA synthetase 1): enables, IEA; IBA

GO term: aspartate-tRNA ligase activity
Catalysis of the reaction: ATP + L-aspartate + tRNA(Asp) = AMP + diphosphate + L-aspartyl-tRNA(Asp).
Identifier: GO:0004815
Synonyms: aspartyl-tRNA synthetase activity
Parent terms: is a aminoacyl-tRNA ligase activity
